NONHSAG035742
Homo sapiens, miEAA, NPInter mature

microRNAs (2):
hsa-miR-323a-3p hsa-miR-670-5p
